Organism: Homo sapiens
Source: Comparative Toxicogenomics Database

Marker or mechanism genes (4):
- ACHE (acetylcholinesterase (Yt blood group)): PMID 23000449, 3669600, 8359835
- BCHE (butyrylcholinesterase): PMID 22981459, 22982776, 23044488, 23123253, 23178380
- MTH: PMID 25746179
- PON1 (paraoxonase 1): PMID 11022865, 20581384, 20981111, 23123254, 24326413

Therapeutic target genes (4):
- ACHE (acetylcholinesterase (Yt blood group)): PMID 23000449, 3669600, 8359835
- BCHE (butyrylcholinesterase): PMID 22981459, 22982776, 23044488, 23123253, 23178380
- PEPD (peptidase D): PMID 22982776
- PON1 (paraoxonase 1): PMID 11022865, 20581384, 20981111, 23123254, 24326413

Disease: Organophosphate Poisoning
Identifier: MESH:D062025
